# spiracular tracheal branch primordium

Organism: Drosophila melanogaster
Source: FlyBase phenotype annotations (phenotypic class, or the anatomical structure affected)

Region of a tracheal primordium that develops into an embryonic/larval spiracular branch. During stages 11 and 12, the invaginating tracheal pit forms an L shape. The arm of the L heading inwards from the surface forms the spiracular branch primordium. In all except the first and tenth tracheal metameres, the spiracular branch collapses, forming a solid cord.

Genes whose perturbation gives this phenotype (1):
- sli (slit): sli<2> PMID:14651924

Identifier: FBbt:00005589
Synonyms: embryonic spiracular branch
Parent terms: is a tracheal branch primordium; is a primary segmental tracheal branch primordium; part of tracheal pit
